Gene list: hsd17b1
Species: Homo sapiens
Database: Harmonizome dataset GeneRIF Biological Term Annotations
Set type: biological term
Association: gene-biological term associations from literature-supported statements describing functions of genes
Measurement: association by literature curation

Genes (10):
- ESR2 (estrogen receptor 2)
- HSD17B1 (hydroxysteroid 17-beta dehydrogenase 1)
- PGR (progesterone receptor)
- HSD17B2 (hydroxysteroid 17-beta dehydrogenase 2)
- UGT1A1 (UDP glucuronosyltransferase family 1 member A1)
- STS (steroid sulfatase)
- ESR1 (estrogen receptor 1)
- HSD17B7 (hydroxysteroid 17-beta dehydrogenase 7)
- COMT (catechol-O-methyltransferase)
- CYP19A1 (cytochrome P450 family 19 subfamily A member 1)
